Transcription factor: TEAD4 (TEA domain transcription factor 4)
Species: Homo sapiens
Database: ChEA3 tissue library, hematopoietic
Content: genes co-expressed with the factor in samples of this tissue

Co-expressed genes (300):
FABP5P5, AURKC, RP11-66B24.3, SLC19A2, FABP4, PSG7, NHS, MUS81, MIPEPP1, ACKR5, RPS10P28, NR2F2, GPIHBP1, CYTH2, FZD1, CCL14, EFNA1, ACR, RP11-295P9.2, KLHL17, PLPP1, ACTN1, COQ10BP2, UBP1, MAPK8IP1,
AP000350.10, PDE8A, HECW2, LA16C-60G3.7, DNASE1L3, PSG1, LNP1, MATCAP2, WSCD2, BTNL9, EIF2B2, RP11-79P5.10, AC012354.8, DNAI2, RP11-299L17.1, MADCAM1, PACSIN3, TMEM54, NLRP1, PALMD, DENND2D, RAC3, ARHGAP26, PPP1R35, PLA2G4F,
LRRC9, LINGO1, SLC39A1, CCNO, CAMSAP3, TUT1, QTRT2, HMGA1, VARS1, FBXO25, FSCN1, RP4-673D20.6, NLGN2, GS1-44D20.1, DUSP8P5, DLX1, ZNF222, XTBD1P1, BMP2, HEATR3, KISS1R, TOMM40, RCOR2, MORN1, REEP6,
PLPP3, CBS, GOLGA2P7, AP1S1, SHANK3, CBARP, GBX2, HMGA1P1, FLNC, PYCR1, PSAT1, LONP1, UBE2S, PKP3, TMUB1, OPLAH, TM4SF18, GDF1, NOTUM, SLC4A11, JAG2, KMT2E, CTXN1, CYC1, CFAP206,
SLC4A2, NR2F1, ARHGAP39, ASPNAT, GAL, TSPAN12, C22orf42, CELSR2, ARHGEF25, HEPH, PPP1R8P1, YDJC, RP11-290L7.3, ART5, SIX5, CCDC106, TNKS2, B4GALNT4, RP11-805F19.4, MAGEA12, CTC-360G5.8, CCDC152, MAGEA9B, CHAC1, SLC3A2,
CERS1, DUSP6, RP11-357K9.2, COLGALT2, MAGEA2, ZACN, GTF2IP4, RP4-738P11.4, NACC1, SCD, TRAP1, PYDC1, AOC3, NOTCH2P1, EIF5, PSMD3, SLC39A7, SERPINH1, CTTNBP2, RASIP1, SEPTIN5, UQCC2, MAGEA6, SPRY4, CASC3,
RPP25, GJD3, DVL1, ITPKA, ABCA3, HS6ST2, ECI1, BOP1, RANBP1, GLIS2, NUP205, NBAS, SLC25A1, GPRC5B, TUBA1C, SCRIB, DPY19L2P4, NOC2L, ZIC2, LTBP4, NCOA1, GAGE2A, ERICH2, TTLL12, MAGEA2B,
RPS2, PCGF2, MDK, NLK, AP3D1, MTSS2, FOXD3, FDXR, ROR2, ARRDC4, SLC39A14, PFDN6, ZNF507, RP13-77O11.8, SSX15P, SYNGR3, UBE2SP2, VPS37D, KRT18, CKB, PALM3, AC255361.1, SLC1A5, ASNS, SLC26A10P,
MAGEA3, MRPL41, DUSP9, AARS1, PLXNA1, DNPH1, S100A16, PLK1, FOXL2, LMNB2, MYRF, NPC1L1, AMH, UBE2M, SP6, GRIN2D, BCL2L12, EFNB2, PCSK9, SEPTIN14P19, EPOP, FASN, CDT1, TOR4A, UBE2SP1,
HYOU1, DGCR2, KRT8, AFDN, CSPG5, SNCG, CD300LG, PCDHB3, PTPRU, PAK2, ICAM5, SOHLH1, B4GALNT1, MRPL12, EIF4G1, SLC29A2, ICMT, EIF5A, ATAD3A, SLC7A5, TEAD2, UCK2, PHRF1, FGF21, PKM,
LSM4, CLDN5, ALPK3, GTF2H1, KHSRP, RP11-746P2.3, FAM167B, SACK1H, PRRC2A, SHC1, ISOC2, AC004556.1, SNX9, DIO1, DAB2IP, C1QL4, PEG10, CDC42EP1, NR2F6, FNDC10, GAGE12F, GAGE12G, HAPLN2, RBM42, PRAME,
HOXB9, GAGE2E, SEPTIN8, STIP1, RNASEH1P1, KIFC1, KIF2C, FZD9, PODXL2, MAGEC1, CEP170B, NELFB, MMP15, ESRRA, KLK13, FBL, ATP1A1, EPB41L1, GALNT18, TMEM161B, TSN, ME1, CD164L2, SPINDOC, CBX8
